Organism: Homo sapiens
Source: miEAA, GO Annotations indirect mature

microRNAs (47):
hsa-miR-1-3p, hsa-miR-1-5p, hsa-miR-101-3p, hsa-miR-1257, hsa-miR-1262, hsa-miR-1303, hsa-miR-130a-3p, hsa-miR-133b, hsa-miR-137-3p, hsa-miR-139-5p, hsa-miR-144-3p, hsa-miR-144-5p, hsa-miR-148a-3p, hsa-miR-16-5p, hsa-miR-198, hsa-miR-199a-3p, hsa-miR-200a-3p, hsa-miR-206, hsa-miR-218-5p, hsa-miR-23b-3p, hsa-miR-26a-5p, hsa-miR-26b-5p, hsa-miR-27a-3p, hsa-miR-27b-3p, hsa-miR-30a-5p,
hsa-miR-31-5p, hsa-miR-320a-3p, hsa-miR-340-5p, hsa-miR-34a-3p, hsa-miR-34a-5p, hsa-miR-34b-3p, hsa-miR-34b-5p, hsa-miR-34c-5p, hsa-miR-409-3p, hsa-miR-410-3p, hsa-miR-425-5p, hsa-miR-433-3p, hsa-miR-449a, hsa-miR-449b-5p, hsa-miR-449c-5p, hsa-miR-4506, hsa-miR-4701-3p, hsa-miR-545-5p, hsa-miR-562, hsa-miR-6736-5p, hsa-miR-7515, hsa-miR-802

microRNA set: negative regulation of hydrogen peroxide-mediated programmed cell death (GO:1901299)
